TG(16:1(9Z)/22:5(4Z,7Z,10Z,13Z,16Z)/18:3(9Z,12Z,15Z))
Homo sapiens, Harmonizome dataset HMDB Metabolites of Enzymes

Link: http://www.hmdb.ca/metabolites/HMDB48912
Set type: metabolite
Association: protein-metabolite associations by manual literature curation
Measurement: association by literature curation

Genes (34):
MOGAT3 MTTP CPT2 CETP LIPF PNPLA3 MOGAT1 CPT1B CPT1A LIPG APOB PNLIP LIPE SLC27A1 CEL APOC3 LIPC LIPA APOA1 PNLIPRP2 LPL MGLL CES1 CD36 APOA5
DGAT1 P4HB PLB1 PNLIPRP1 APOE DGAT2 PNPLA4 MOGAT2 APOA4
